# ASH1 (DNA-binding transcription repressor ASH1)

Organism: Saccharomyces cerevisiae
Source: TFLink, small- and large-scale evidence

Targets (247):
VPS38, YKU70, CDC34, PRM7, ZWF1, PAU3, RIM4, SOL4, ACA1, OPI10, CDC6, YEF1, APE4, AGA1, GRE2, PHD1, SGA1, PUN1, ERG9, AXL2, WTM1, SIS1, PTR2, PRM5, ITR1,
PRE5, CRH1, SCS7, PHO5, HAL1, LSP1, PCK1, TMC1, FAA1, AIP1, DAK1, GPT2, PRP16, TOS6, ICY1, LAP2, STI1, YCK1, HSP82, FKS3, SEC65, CNA1, PRM1, ATP4, UGP1,
SOH1, CAR2, RPN12, RCN2, AVT6, SCS3, SIM1, LYS2, AIM20, MSN2, PEP12, PCL1, BNA5, NBA1, CSI2, PAU1, SVS1, HXT6, CYK3, RPL20B, STR3, RPL15B, PAU12, CLN3, OXR1,
AKR2, BXI1, UBC8, SPO71, SSE2, CUP1-2, PET9, HXT16, RAV1, IMA2, HRT3, FIT2, HO, PRM9, CLD1, PHO8, COS1, LSM12, CYT1, SPL2, PUT2, SCD5, MFA1, HSC82, YFT2,
SST2, PHR1, HRI1, CEM1, AGP1, ICT1, MET14, AAC1, SWM1, HFD1, YOX1, TPS1, EMP46, FRE7, PRB1, ERF2, INO1, GAD1, MSB2, PST1, FET3, CCM1, UTH1, HCM1, ELO1,
SWI1, MCT1, FMS1, RFA2, VHS3, SCW10, SSU1, DDI1, YNK1, REF2, VPS62, BMH2, SMY1, GPX2, MSN4, BUD4, SRO9, GIP3, RPL12A, CUP1-1, CPR8, RPL18B, CDD1, SIP5, FLO11,
CDC21, EXG1, PET20, HMS1, PDR5, COS3, FUN14, ATG17, ERO1, NDI1, RFC3, OPY1, HUA1, COQ11, DCS1, ALG14, FMP52, ARG3, MUM3, LCL1, JSN1, XRN1, BAT2, PPN1, ECM1,
SKS1, TOS8, RMI1, DBP7, ERV41, YHP1, VPS15, GAS1, THI7, AYR1, ATG19, UBP7, MSC1, SGS1, BAR1, DIP5, ARG4, CMR1, CSE2, ECM38, PHO89, GAC1, KCC4, RPF2, DBP8,
POG1, ECM13, RPM2, CRC1, AQR1, GIC2, MRP8, GAT1, ERG20, APT2, THI20, SOL1, PAU6, SKM1, PHM6, HXT17, BUD31, MRX6, CWP1, NSG2, YAP1802, LEU3, CIT1, CYC2, PIR3,
ZRT1, ECM23, REG2, GFD2, FMP41, CDC48, PHO12, PIL1, SED1, NIT3, VRP1, ENP2, AAD3, COQ6, APP1, CDC13, FUS1, AHA1, MBF1, AGA2, NVJ1, AUA1
